Gene set: PMC9106360-jci-132-156125-s238.xlsx-down-Gene
Species: Homo sapiens
Database: Enrichr library Rummagene signatures
Study: PMC9106360
Set type: gene sets mined from supplementary tables of open-access papers
Resource: https://rummagene.com/

Labelled down (501):
ABHD14A, ABLIM2, ABLIM3, ACOX2, ACTA1, ADD1, ADGRF5, ADIPOR1, ADRM1, ADSS1, AGPAT1, AHSA1, AKT1, AKT1S1, ALG3, AMHR2, ANKZF1, APEH, APEX1, ARAF, ARF1, ARHGAP21, ARHGAP31, ARHGDIB, ARL8A,
ASCC2, ATF4, ATP5F1D, ATP5MC2, ATP6V1G1, AUP1, AURKAIP1, BCKDK, BCL7B, BECN1, BEST1, BFAR, BIN1, BMERB1, BNC2, BOD1, BOD1L2, BRD7, BRPF1, BTBD2, BTF3, BUD23, CALM3, CAPZB, CARM1,
CASP4, CASP5, CCDC106, CCDC107, CCDC12, CCDC124, CCDC69, CCDC92, CCT7, CD34, CD55, CD74, CDC34, CDC37, CDK16, CDYL, CEP131, CEP250, CFDP1, CHCHD10, CHCHD3, CHMP2A, CHST10, CITED4, CIZ1,
CKM, CLASRP, CLEC14A, CLPP, CLPTM1, CLTB, CNKSR1, CNTLN, COX6A2, COX7A2L, CPNE2, CRTAP, CRTC2, CRYAB, CSNK2B, CST3, CTNNBL1, CTSH, CTSL, CTSV, CTSZ, CYB5D2, CYB5R3, DAXX, DAZAP2,
DBNDD1, DCAF6, DCTN1, DCTN2, DDA1, DDRGK1, DDX23, DDX24, DDX27, DEDD, DHX16, DHX38, DMAP1, DMTN, DNAJB12, DNAJB6, DPF2, DPP3, DRAP1, DRC4, DTD1, DVL3, DYNC2I1, DYNLRB1, DYNLT2,
EBNA1BP2, ECSCR, EEF1A2, EEF1B2, EEF1D, EEF2, EFNB2, EIF2B2, EIF3A, EIF3B, EIF3C, EIF3CL, EIF3D, EIF3F, EIF3G, EIF4B, EIF4EBP1, EIF4EBP3, EIF4G1, ELOA, ELP3, EMC6, EMD, EPB41L2, EPN1,
ERG, FAM193A, FAM32A, FAM50A, FBXO6, FBXW4, FBXW5, FGD5, FHOD1, FIBP, FIP1L1, FKBP2, FKBP8, FLI1, FLII, FLOT1, FRAT2, FTH1, FTL, FXYD5, GADD45GIP1, GAREM2, GDI1, GIMAP1, GIMAP4,
GIMAP5, GIMAP7, GNG5, GNG5B, GNL2, GOLGA2, GORASP2, GPATCH4, GPX4, GRHPR, GRIPAP1, GSDMC, GSK3A, GYPC, H2BC5, HACL1, HAGH, HBA1, HBA2, HCFC1R1, HDGFL2, HDLBP, HMCES, HMGA1, HMGN3,
HMOX2, HOXA7, HSBP1L1, HSPA8, HTATSF1, IDH2, IDH3G, IFITM2, IFITM3, IK, INCA1, ING1, INPP5A, INPP5J, JDP2, JSRP1, JUP, KALRN, KDELR1, KIF1C, KIF22, KLHL20, KPNB1, KRI1, KXD1,
LDB1, LGI1, LIN7B, LMAN2, LMOD2, LRRFIP1, LSM12, LSM6, LSM8, MACROD1, MAD1L1, MAF1, MAOA, MAP2K2, MAPK3, MAPKAP1, MBD2, MBP, MDH2, METTL22, METTL26, MFAP1, MIB2, MIF, MIF4GD,
MLLT1, MLST8, MOB2, MPHOSPH10, MPP1, MRPL10, MRPL17, MRPL24, MRPS2, MRPS24, MRPS5, MYG1, MYL9, MYO10, NABP2, NAPA, NAXE, NCK2, NDEL1, NDUFA1, NDUFAF2, NDUFAF8, NDUFB9, NDUFS6, NDUFS8,
NHERF2, NKIRAS2, NME4, NOP53, NRAP, NSFL1C, NSMAF, NUDC, NUPR1, OPTN, OS9, OXA1L, P4HB, PA2G4, PACS2, PAF1, PARP6, PARVB, PCBD1, PDAP1, PDK2, PDLIM2, PDLIM7, PDXDC1, PDXDC2P,
PDZD11, PEBP4, PEDS1, PEDS1-UBE2V1, PET100, PFN1, PGM1, PHB2, PIGT, PIN1, PKM, PKN1, PLCD3, PLPBP, PNN, PODXL, POLD2, POLR2F, POLR2J, POLR2J2, POLR2J3, POMT1, PPM1G, PPP1R11, PPP1R14B,
PPP1R1A, PPP2R5D, PREB, PSIP1, PSMB9, PSMD8, PSME3IP1, PSMF1, PTMA, PTPRA, PTPRM, R3HCC1, RAB13, RAB1B, RAB1C, RABGGTA, RABL6, RAD23A, RALY, RAP1B, RAP1BL, RBM6, RFNG, RGS14, RHOD,
RILPL1, RING1, RITA1, RNASE1, RNF126, RNF167, RNF220, ROGDI, RPL11, RPL22, RPL28, RPL36A, RPL36AL, RPL8, RPS11, RPS2, RPS23, RPS25, RRAS, RSL1D1, RSRC2, RTRAF, S100A1, SAFB, SAFB2,
SAP18, SAP30, SART1, SCMH1, SCYL1, SEC13, SEPTIN4, SERPINF1, SF3B2, SGCA, SGF29, SGTA, SH2B2, SH3KBP1, SIL1, SIMC1, SLC25A23, SLC25A28, SLC48A1, SLTM, SMARCB1, SMARCC2, SMARCD3, SNRPC, SNRPD3,
SNRPF, SNW1, SNX20, SPAG7, SPTBN1, SRM, SRP14, SSR2, SSRP1, SSU72, ST3GAL3, ST6GALNAC2, STARD10, STUB1, SUGP1, SULF2, SUMO3, SUPT6H, SURF2, SURF6, SYF2, SYNPO, TAF10, TBC1D17, TBX1,
TCEA3, TCF25, TECR, TERF2IP, TESK1, TEX264, TGM2, TIMM44, TLE2, TLE5, TMBIM1, TMEM179B, TMUB1, TNFAIP1, TNIP1, TNNI3, TOGARAM2, TOMM40, TPM2, TRIM21, TRIP10, TRIR, TSC2, TSPAN18, TSPAN33,
TSR2, TSR3, TUBA4A, TUBG1, TUFM, TXN2, UBALD2, UBAP2L, UBC, UBE2L3, UBE2L5, UBE2Q1, UBTF, UBXN1, UBXN6, UCK1, UCKL1, UCP3, UFD1, UPK3A, UROS, USF1, USF2, VEGFB, VTI1B,
WBP11, WIPI1, YBX1, YBX3, YIF1A, ZBTB7A, ZCCHC17, ZCRB1, ZDHHC16, ZDHHC3, ZFPL1, ZNF174, ZNF358, ZNF511, ZNF524, ZNF688, ZNF691, ZNFX1, ZNG1A, ZNG1B, ZNG1C, ZNG1E, ZNG1F, ZPR1, ZRSR2,
ZRSR2P1
